Organism: Gallus gallus
Source: Gene Ontology annotations
Aspect: biological process
Evidence codes: IBA biological aspect of ancestor; IEA electronic annotation; ISS sequence or structural similarity

Genes annotated directly (2):
- DAAM2 (dishevelled associated activator of morphogenesis 2): involved in, ISS; IBA
- GPC3 (glypican 3): involved in, IEA

Further genes annotated to more specific terms (10):
DAB2, DACT1, NKD1, NPHP3, RNF213, RSPO3, SFRP1, SFRP4, SFRP5, ZNRF3

GO term: regulation of non-canonical Wnt signaling pathway
Any process that modulates the frequency, rate or extent of non-canonical Wnt signaling pathway.
Identifier: GO:2000050
Synonyms: regulation of beta-catenin-independent Wnt receptor signaling pathway; regulation of non-canonical Wnt receptor signaling pathway; regulation of non-canonical Wnt receptor signalling pathway; regulation of non-canonical Wnt-activated signaling pathway
Parent terms: is a regulation of Wnt signaling pathway
Regulates: regulates non-canonical Wnt signaling pathway
Child terms with annotated genes: negative regulation of non-canonical Wnt signaling pathway (4); positive regulation of non-canonical Wnt signaling pathway (4); regulation of Wnt signaling pathway, planar cell polarity pathway (4)
